Gene set: TGFBR3 -> ARRB2 Signaling
Species: Homo sapiens
Database: Enrichr library Elsevier Pathway Collection
Set type: genes taking part in a curated pathway
Resource: http://www.transgene.ru/disease-pathways/

Genes (9):
TGFBR1 TGFB3 CDC42 NFKBIA TGFBR3 TGFBR2 ARRB2 TGFB2 TGFB1
